GO term: UDP-glucosylation
Species: Mus musculus
Database: Gene Ontology annotations
Description: The covalent attachment of a UDP-glucose residue to a substrate molecule.
Identifier: GO:0097359
Parent terms: is a UDP-alpha-D-glucose metabolic process
Aspect: biological process
Evidence codes: IEA electronic annotation

Genes annotated directly (2):
- Uggt1 (UDP-glucose glycoprotein glucosyltransferase 1): involved in, IEA
- Uggt2 (UDP-glucose glycoprotein glucosyltransferase 2): involved in, IEA
